Rectal Neoplasms
Homo sapiens, miEAA, MNDR precursor

microRNAs (12):
- hsa-mir-1184-1
- hsa-mir-124-2
- hsa-mir-124-3
- hsa-mir-151a
- hsa-mir-1972-1
- hsa-mir-203a
- hsa-mir-371a
- hsa-mir-451a
- hsa-mir-486-1
- hsa-mir-509-1
- hsa-mir-663a
- hsa-mir-664a
